Fam214b
Mus musculus, miEAA, miRTarBase mature

microRNAs (11):
- mmu-miR-297a-5p
- mmu-miR-297b-5p
- mmu-miR-297c-5p
- mmu-miR-329-3p
- mmu-miR-362-3p
- mmu-miR-466i-3p
- mmu-miR-466m-3p
- mmu-miR-466o-3p
- mmu-miR-500-3p
- mmu-miR-501-3p
- mmu-miR-675-3p
